CAAAGUG
Homo sapiens, miEAA, miRBase Seed family mature

microRNAs (2):
hsa-miR-520g-3p, hsa-miR-520h
